Disease: inherited metabolic disorder
Species: Homo sapiens
Database: Rat Genome Database disease ontology annotations
Description: A disease of metabolism that is characterized by enzyme deficiency or accumulation of enzymes or toxins which interfere with normal function due to inherited enzyme abnormality.
Identifier: DOID:655
Synonyms: Inborn Errors of Metabolism; inborn metabolism disorder; Inborn Metabolism Error; metabolic hereditary disorder; metabolism, inborn errors
Parent terms: is a disease of metabolism; is a genetic disease
Child terms with annotated genes: aceruloplasminemia (2); vitamin metabolic disorder (34); pyrimidine metabolic disorder (3); congenital nonspherocytic hemolytic anemia 4 (1); congenital nonspherocytic hemolytic anemia 5 (1); congenital secretory chloride diarrhea 1 (1); familial hypocalciuric hypercalcemia (8); congenital secretory sodium diarrhea 3 (1); infantile hypercalcemia 2 (1); infantile hypercalcemia 1 (3); hyposulfatemia with skeletal dysplasia (1); poor metabolism of thiopurines (2); trimethylaminuria (2); warfarin resistance (5); warfarin sensitivity (6); immunoglobulin light chain amyloidosis (3); aromatase excess syndrome (3); dopamine beta-hydroxylase deficiency (2); type 1 diabetes mellitus 2 (3); hyperphosphatemic familial tumoral calcinosis (3); sepiapterin reductase deficiency (1); congenital leptin deficiency (2); isolated elevated serum creatine phosphokinase levels (9); isolated hyperchlorhidrosis (1); overhydrated hereditary stomatocytosis (1); Gordon Holmes syndrome (2); Greenberg dysplasia (1); familial erythrocytosis 8 (1); enterokinase deficiency (1); immunodeficiency 43 (1); porphyria (24); plasma protein metabolism disease (10); bilirubin metabolic disorder (142); carbohydrate metabolic disorder (1863); lipid metabolism disorder (952); lysosomal storage disease (562); progeria (17); renal tubular transport disease (105); purine-pyrimidine metabolic disorder (49); mitochondrial metabolism disease (376); metal metabolism disorder (124); Mannose-Binding Protein Deficiency (1); Butyrylcholinesterase Deficiency (2); Acholinesterasemia (2); Glyoxalase II Deficiency (1); Lactic Aciduria due to D-Lactic Acid (1); Acute Reversible Leukoencephalopathy with Increased Urinary Alpha-ketoglutarate (1); Efavirenz central nervous system toxicity (1); Combined Exocrine Pancreatic Insufficiency (1); Alpha-Fetoprotein Deficiency (1); 3-Hydroxyacyl-CoA Dehydrogenase Deficiency (1); SEDOHEPTULOKINASE DEFICIENCY (1); Leukotriene C4 Synthase Deficiency (1); Uridine-Cytidineuria (1); Monocyte Esterase Deficiency (1); Poor Drug Metabolism, CYP2D6-Related (1); Myeloperoxidase Deficiency (2); Lactate Dehydrogenase B Deficiency (1); CARBONIC ANHYDRASE VA DEFICIENCY, HYPERAMMONEMIA DUE TO (2); FUCOSYLTRANSFERASE 6 DEFICIENCY (1)
Further genes annotated only to more specific terms: 2981
Evidence codes: EXP inferred from experiment; IAGP association of genotype and phenotype

Genes annotated directly (40):
- NDUFS2 (NADH:ubiquinone oxidoreductase core subunit S2): IAGP PMID:11220739
- SLC22A5 (solute carrier family 22 member 5): IAGP from ClinVar PMID:12210323; IAGP PMID:3974805
- SUOX (sulfite oxidase): susceptibility, IAGP PMID:12112661
- HSD11B2 (hydroxysteroid 11-beta dehydrogenase 2): IAGP PMID:9683587
- TBX19 (T-box transcription factor 19): IAGP PMID:11290323
- ABCD4 (ATP binding cassette subfamily D member 4): EXP from CTD PMID:22922874
- PLA2G7 (phospholipase A2 group VII): EXP from CTD PMID:8675689
- FMO3 (flavin containing dimethylaniline monoxygenase 3): IAGP PMID:9536088
- NDUFS1 (NADH:ubiquinone oxidoreductase core subunit S1): IAGP PMID:11349233
- GAMT (guanidinoacetate N-methyltransferase): IAGP from ClinVar PMID:15108290
- MMACHC (metabolism of cobalamin associated C): IAGP from ClinVar; IAGP from ClinVar PMID:11261516; IAGP from ClinVar PMID:16311595; 2 more
- ADAMTSL2 (ADAMTS like 2): EXP from CTD PMID:18677313
- UQCRB (ubiquinol-cytochrome c reductase binding protein): IAGP PMID:12709789
- PLA2G4A (phospholipase A2 group IVA): EXP from CTD PMID:18451993
- LIG1 (DNA ligase 1): IAGP PMID:1351188
- MYO5B (myosin VB): EXP from CTD PMID:18724368
- DHFR (dihydrofolate reductase): EXP from CTD PMID:21310276
- MTR (5-methyltetrahydrofolate-homocysteine methyltransferase): IAGP from ClinVar; IAGP from ClinVar PMID:12068375; IAGP from ClinVar PMID:25227144; 2 more
- CES1 (carboxylesterase 1): EXP from CTD PMID:18485328
- DDC (dopa decarboxylase): IAGP PMID:20505134
- BCHE (butyrylcholinesterase): susceptibility, IAGP PMID:9694584
- ZNF143 (zinc finger protein 143): IAGP from ClinVar PMID:27349184
- DIO1 (iodothyronine deiodinase 1): EXP from CTD PMID:17105838
- MMUT (methylmalonyl-CoA mutase): EXP from CTD PMID:19427250
- TPI1 (triosephosphate isomerase 1): EXP from CTD PMID:2876430
- HCFC1 (host cell factor C1): IAGP from ClinVar PMID:24011988
- TKFC (triokinase and FMN cyclase): IAGP from ClinVar PMID:25741868
- MTRR (5-methyltetrahydrofolate-homocysteine methyltransferase reductase): IAGP from ClinVar; IAGP from ClinVar PMID:15292234; IAGP from ClinVar PMID:25227144; 2 more
- ACAD8 (acyl-CoA dehydrogenase family member 8): IAGP from ClinVar
- LEPR (leptin receptor): EXP from CTD PMID:17229951
- GPHN (gephyrin): IAGP PMID:12754701
- SELENBP1 (selenium binding protein 1): EXP from CTD PMID:29255262
- SERPINA7 (serpin family A member 7): EXP from CTD PMID:2155256
- CA1 (carbonic anhydrase 1): IAGP from ClinVar
- ITPA (inosine triphosphatase): EXP from CTD PMID:12384777
- MMADHC (metabolism of cobalamin associated D): IAGP from ClinVar; IAGP from ClinVar PMID:25741868; IAGP from ClinVar PMID:28492532
- AGXT2 (alanine--glyoxylate aminotransferase 2): EXP from CTD PMID:21572414
- SLC2A1 (solute carrier family 2 member 1): EXP from CTD PMID:23452774
- MMAB (metabolism of cobalamin associated B): IAGP PMID:12471062
- LDHB (lactate dehydrogenase B): EXP from CTD PMID:2334429
